Gene set: ZNF227
Species: Homo sapiens
Database: Harmonizome dataset Pathway Commons Protein-Protein Interactions
Description: zinc finger protein 227.  (NCBI Entrez Gene Database, 7770)
Link: http://www.ncbi.nlm.nih.gov/gene/7770
Set type: interacting protein
Association: protein-protein associations from low-throughput or high-throughput protein-protein interaction data
Measurement: association by data aggregation

Genes (87):
- ZNF688 (zinc finger protein 688)
- ZNF620 (zinc finger protein 620)
- ZNF462 (zinc finger protein 462)
- ZNF829 (zinc finger protein 829)
- CBX3 (chromobox 3)
- CHAMP1 (chromosome alignment maintaining phosphoprotein 1)
- RBBP7 (RB binding protein 7, chromatin remodeling factor)
- PRR14 (proline rich 14)
- SGO1 (shugoshin 1)
- LRIF1 (ligand dependent nuclear receptor interacting factor 1)
- CDCA8 (cell division cycle associated 8)
- ZNF460 (zinc finger protein 460)
- RPS6KA6 (ribosomal protein S6 kinase A6)
- UMPS (uridine monophosphate synthetase)
- NARF (nuclear prelamin A recognition factor)
- WIZ (WIZ zinc finger)
- ZNF773 (zinc finger protein 773)
- GSK3B (glycogen synthase kinase 3 beta)
- TRIM28 (tripartite motif containing 28)
- ZNF195 (zinc finger protein 195)
- BCL7A (BAF chromatin remodeling complex subunit BCL7A)
- ZNF552 (zinc finger protein 552)
- MAP7D3 (MAP7 domain containing 3)
- AHDC1 (AT-hook DNA binding motif containing 1)
- RLF (RLF zinc finger)
- ZNF625 (zinc finger protein 625)
- SUV39H2 (SUV39H2 histone lysine methyltransferase)
- ZNF724 (zinc finger protein 724)
- SUV39H1 (SUV39H1 histone lysine methyltransferase)
- ZNF568 (zinc finger protein 568)
- RBBP4 (RB binding protein 4, chromatin remodeling factor)
- TIMM50 (translocase of inner mitochondrial membrane 50)
- ZNF274 (zinc finger protein 274)
- ZNF649 (zinc finger protein 649)
- ZFP82 (ZFP82 zinc finger protein)
- NIPBL (NIPBL cohesin loading factor)
- KPNA2 (karyopherin subunit alpha 2)
- ZNF764 (zinc finger protein 764)
- CBX1 (chromobox 1)
- MIS12 (MIS12 kinetochore complex component)
- ZNF747 (zinc finger protein 747)
- PPP2CA (protein phosphatase 2 catalytic subunit alpha)
- ZNF585B (zinc finger protein 585B)
- ZNF264 (zinc finger protein 264)
- ZNF324 (zinc finger protein 324)
- SUZ12 (SUZ12 polycomb repressive complex 2 subunit)
- ZNF483 (zinc finger protein 483)
- PPP2R5A (protein phosphatase 2 regulatory subunit B'alpha)
- KPNA3 (karyopherin subunit alpha 3)
- AURKB (aurora kinase B)
- ZNF8 (zinc finger protein 8)
- ZNF280D (zinc finger protein 280D)
- INCENP (inner centromere protein)
- CBX5 (chromobox 5)
- POGZ (pogo transposable element derived with ZNF domain)
- NSL1 (NSL1 component of MIS12 kinetochore complex)
- SMARCA4 (SWI/SNF related BAF chromatin remodeling complex subunit ATPase 4)
- IPO8 (importin 8)
- ZNF569 (zinc finger protein 569)
- SMARCA2 (SWI/SNF related BAF chromatin remodeling complex subunit ATPase 2)
- PMF1 (polyamine modulated factor 1)
- CSNK1E (casein kinase 1 epsilon)
- RPL26 (ribosomal protein L26)
- SENP7 (SUMO specific peptidase 7)
- EHMT2 (euchromatic histone lysine methyltransferase 2)
- CHAF1A (chromatin assembly factor 1 subunit A)
- PPP2R5E (protein phosphatase 2 regulatory subunit B'epsilon)
- PPP2CB (protein phosphatase 2 catalytic subunit beta)
- ZNF566 (zinc finger protein 566)
- ZFP1 (ZFP1 zinc finger protein)
- ACTL6A (actin like 6A)
- MAU2 (MAU2 sister chromatid cohesion factor)
- SCAI (suppressor of cancer cell invasion)
- EHMT1 (euchromatic histone lysine methyltransferase 1)
- RPL26L1 (ribosomal protein L26 like 1)
- CHAF1B (chromatin assembly factor 1 subunit B)
- ADNP (activity dependent neuroprotector homeobox)
- ZNF302 (zinc finger protein 302)
- KPNA4 (karyopherin subunit alpha 4)
- ZNF324B (zinc finger protein 324B)
- ZMYM3 (zinc finger MYM-type containing 3)
- ZNF585A (zinc finger protein 585A)
- DSN1 (DSN1 component of MIS12 kinetochore complex)
- ZNF518A (zinc finger protein 518A)
- ZNF689 (zinc finger protein 689)
- RPL5 (ribosomal protein L5)
- ZNF45 (zinc finger protein 45)
